STK39
Homo sapiens, miEAA, NPInter mature

microRNAs (137):
hsa-miR-1-3p, hsa-miR-103a-2-5p, hsa-miR-106a-3p, hsa-miR-10a-3p, hsa-miR-124-3p, hsa-miR-1252-5p, hsa-miR-1257, hsa-miR-1264, hsa-miR-1276, hsa-miR-128-3p, hsa-miR-129-2-3p, hsa-miR-1297, hsa-miR-130a-3p, hsa-miR-130b-3p, hsa-miR-132-3p, hsa-miR-1323, hsa-miR-141-3p, hsa-miR-143-3p, hsa-miR-1468-5p, hsa-miR-148a-3p, hsa-miR-153-3p, hsa-miR-155-3p, hsa-miR-17-3p, hsa-miR-182-3p, hsa-miR-183-3p,
hsa-miR-18a-3p, hsa-miR-18b-3p, hsa-miR-19a-3p, hsa-miR-19b-1-5p, hsa-miR-200a-3p, hsa-miR-200b-3p, hsa-miR-203a-3p, hsa-miR-2052, hsa-miR-2054, hsa-miR-206, hsa-miR-212-3p, hsa-miR-216a-3p, hsa-miR-216b-5p, hsa-miR-217-5p, hsa-miR-22-3p, hsa-miR-223-3p, hsa-miR-26a-2-3p, hsa-miR-26b-3p, hsa-miR-27a-3p, hsa-miR-27b-3p, hsa-miR-28-3p, hsa-miR-300, hsa-miR-301a-3p, hsa-miR-301b-3p, hsa-miR-302c-3p,
hsa-miR-30a-3p, hsa-miR-30b-3p, hsa-miR-30c-1-3p, hsa-miR-30d-3p, hsa-miR-30e-3p, hsa-miR-3119, hsa-miR-3121-3p, hsa-miR-3129-5p, hsa-miR-3133, hsa-miR-3140-3p, hsa-miR-3143, hsa-miR-3145-3p, hsa-miR-3148, hsa-miR-3160-3p, hsa-miR-3163, hsa-miR-323a-3p, hsa-miR-323b-3p, hsa-miR-335-3p, hsa-miR-338-3p, hsa-miR-340-3p, hsa-miR-3681-3p, hsa-miR-374a-3p, hsa-miR-374c-5p, hsa-miR-380-3p, hsa-miR-381-3p,
hsa-miR-425-3p, hsa-miR-4263, hsa-miR-4272, hsa-miR-4274, hsa-miR-4275, hsa-miR-4282, hsa-miR-4289, hsa-miR-4295, hsa-miR-4311, hsa-miR-4328, hsa-miR-4465, hsa-miR-448, hsa-miR-450b-3p, hsa-miR-454-3p, hsa-miR-488-3p, hsa-miR-493-3p, hsa-miR-498-5p, hsa-miR-501-3p, hsa-miR-506-3p, hsa-miR-507, hsa-miR-513a-3p, hsa-miR-519a-3p, hsa-miR-519b-3p, hsa-miR-519c-3p, hsa-miR-539-5p,
hsa-miR-543, hsa-miR-548a-3p, hsa-miR-548c-3p, hsa-miR-548e-3p, hsa-miR-548f-3p, hsa-miR-548k, hsa-miR-548l, hsa-miR-548n, hsa-miR-548o-3p, hsa-miR-548u, hsa-miR-548x-3p, hsa-miR-557, hsa-miR-558, hsa-miR-561-3p, hsa-miR-567, hsa-miR-568, hsa-miR-573, hsa-miR-576-3p, hsa-miR-577, hsa-miR-579-3p, hsa-miR-581, hsa-miR-583, hsa-miR-586, hsa-miR-587, hsa-miR-590-3p,
hsa-miR-599, hsa-miR-613, hsa-miR-624-3p, hsa-miR-628-3p, hsa-miR-655-3p, hsa-miR-656-3p, hsa-miR-664a-3p, hsa-miR-708-3p, hsa-miR-802, hsa-miR-889-3p, hsa-miR-9-3p, hsa-miR-944
